Organism: Homo sapiens
Source: Rat Genome Database disease ontology annotations
Evidence codes: EXP inferred from experiment

Genes annotated directly: EXP from CTD (4):
ADAM10 KRT5 POFUT1 POGLUT1

Disease: Dowling-Degos disease
A pigmentation disease characterized by a reticulate pattern of abnormally dark skin coloring, particularly in the body's folds and creases.
Identifier: DOID:0060256
Synonyms: acropigmentatio reticularis; dark dot disease; DDD; Dowling-Degos-Kitamura disease; reticular pigment anomaly of flexures; RPK
Parent terms: is a Hyperpigmentation; is a Genetic Skin Diseases; is a Papulosquamous Skin Diseases
Child terms with annotated genes: reticulate acropigmentation of Kitamura (1); Dowling-Degos Disease 4 (1); Dowling-Degos Disease 2 (1); Dowling-Degos Disease 1 (1)
